# TORC2 complex

Organism: Xenopus laevis
Source: Gene Ontology annotations
Aspect: cellular component
Evidence codes: IEA electronic annotation; ISS sequence or structural similarity

A protein complex that contains at least TOR (target of rapamycin) and Rictor (rapamycin-insensitive companion of TOR), or orthologs of, in complex with other signaling components. Mediates the phosphorylation and activation of PKB (also called AKT). In Saccharomyces, the complex contains Avo1p, Avo2p, Tsc11p, Lst8p, Bit61p, Slm1p, Slm2p, and Tor2p.

Genes annotated directly (3):
- mapkap1.L (MAPK associated protein 1 L homeolog): part of, IEA; ISS
- mapkap1.S (MAPK associated protein 1 S homeolog): part of, IEA
- rictor.S (RPTOR independent companion of MTOR, complex 2 S homeolog): part of, IEA

Identifier: GO:0031932
Synonyms: rapamycin and nutrient-insensitive TOR complex; TOR complex 2; TORC 2 complex; TORC2
Parent terms: is a TOR complex
